Organism: Homo sapiens
Source: Harmonizome dataset PFOCR Pathway Figure Associations 2024
Set type: pathway
Association: protein-pathway associations extracted from figures in published literature
Measurement: association by literature curation

Genes (9):
BMI1, CCND1, CDK4, DMP1, JUNB, MDM2, MYC, TBX2, TBX3

Set: PMC3161675__F3
Signal Transduction Involving the Dmp1 Transcription Factor and its Alteration in Human Cancer (Pathway Figure Optical Character Recognition, )
Study: PMC3161675
Link: https://pfocr.wikipathways.org/figures/PMC3161675__F3.html
